# PMC2713013__F3

Organism: Homo sapiens
Source: Harmonizome dataset PFOCR Pathway Figure Associations 2024
Set type: pathway
Association: protein-pathway associations extracted from figures in published literature
Measurement: association by literature curation

MICROBE SENSING, POSITIVE FEEDBACK LOOPS, AND THE PATHOGENESIS OF INFLAMMATORY DISEASES (Pathway Figure Optical Character Recognition, )

Genes (22):
CD36 CD14 TLR4 MYD88 IRF7 TLR7 IRF3 TLR8 TLR9 TAB1 TBK1 TRAF3 UNC93B1 IRF5 TRAF6 TNF TLR1 IRAK1 TLR2 TLR3 MAL TAB2

Study: PMC2713013
Link: https://pfocr.wikipathways.org/figures/PMC2713013__F3.html
